hydroperoxy icosatetraenoate isomerase activity
Rattus norvegicus, Gene Ontology annotations

A hydroperoxy icosatetraenoate = a hydroxy epoxy icosatrienoate.

Identifier: GO:0106255
Parent terms: is a intramolecular hydroxytransferase activity
Aspect: molecular function
Evidence codes: IBA biological aspect of ancestor; IDA direct assay; IEA electronic annotation; ISO sequence orthology; ISS sequence or structural similarity

Genes annotated directly (2):
- Alox15 (arachidonate 15-lipoxygenase): enables, IDA PMID:15123652; IEA
- Aloxe3 (arachidonate epidermal lipoxygenase 3): enables, IEA; ISS; IBA; ISO
